RNA polymerase II preinitiation complex assembly
Xenopus tropicalis, Gene Ontology annotations

The formation of a large multiprotein-DNA complex that self-assembles on gene promoter through the sequential recruitment of the general initiation factors that compose the preinitiation complex (PIC) (which may include TFIIA, TFIIB, TFIID, TFIIE, TFIIF, and TFIIH complexes). The PIC engages RNA polymerase II on its DNA template strand and sparks polymerization of the first few RNA nucleotides of the nascent transcript, of which 8 are base-paired with the DNA template within a DNA bubble. PIC assembly may result in a pause step, which marks the end of the PIC assembly and may be followed by promoter clearance (exact synonym: promoter escape). For RNA polymerase II PIC assembly is preceded by the formation of a nucleosome-free region that allows the transcription machinery to access the promoter DNA.

Identifier: GO:0051123
Synonyms: RNA polymerase II transcription PIC biosynthesis; RNA polymerase II transcription PIC formation; RNA polymerase II transcriptional preinitiation complex assembly; RNA polymerase II transcriptional preinitiation complex formation
Parent terms: is a transcription preinitiation complex assembly; part of transcription initiation at RNA polymerase II promoter
Aspect: biological process
Evidence codes: IBA biological aspect of ancestor; IEA electronic annotation

Genes annotated directly (2):
- taf11 (TATA-box binding protein associated factor 11): acts upstream of or within, IEA | involved in, IBA
- taf2 (TATA-box binding protein associated factor 2): acts upstream of or within, IEA

Genes annotated directly: involved in, IBA (9):
- dr1 (down-regulator of transcription 1)
- gtf2a2 (general transcription factor IIA 2)
- gtf2b (general transcription factor 2B)
- taf1 (TATA-box binding protein associated factor 1)
- taf12 (TATA-box binding protein associated factor 12)
- taf6 (TATA-box binding protein associated factor 6)
- taf6l (TATA-box binding protein associated factor 6 like)
- taf7L (TATA-box binding protein associated factor 7 like)
- taf9b (TATA-box binding protein associated factor 9b)
